# GLI3 (GLI family zinc finger 3)

Organism: Homo sapiens
Source: TFLink, small-scale evidence

Targets (9):
- FOXA2 (forkhead box A2): inferred by curator [TRED]; PMID 17202159
- HLA-G (major histocompatibility complex, class I, G): inferred by curator [TRRUST]; PMID 29087512, 23592762
- MTSS1 (MTSS I-BAR domain containing 1): inferred by curator [TRED]; PMID 17202159
- PTCH2 (patched 2): inferred by curator [KEGG_via_DoRothEA, TFactS_via_DoRothea]; PMID 22761861, 14691458, 27899662
- PVR (PVR cell adhesion molecule): inferred by curator [TRED]; PMID 17202159
- SHH (sonic hedgehog signaling molecule): inferred by curator [TRED]; PMID 17202159
- SMO (smoothened, frizzled class receptor): inferred by curator [TRRUST]; PMID 15072830, 29087512
- SMOX (spermine oxidase): inferred by curator [TRRUST]; PMID 15072830, 29087512
- VMP1 (vacuole membrane protein 1): inferred by curator [TRRUST]; PMID 29087512, 22535956
